microRNA set: GO0046969 nad dependent histone deacetylase activity h3 k9 specific
Species: Homo sapiens
Database: miEAA, miRWalk GO mature

microRNAs (36):
- hsa-miR-181a-5p
- hsa-miR-132-3p
- hsa-miR-34a-5p
- hsa-miR-215-5p
- hsa-miR-199a-5p
- hsa-miR-449b-5p
- hsa-let-7c-5p
- hsa-miR-671-5p
- hsa-miR-30c-5p
- hsa-miR-22-3p
- hsa-let-7a-5p
- hsa-miR-365a-3p
- hsa-miR-216a-5p
- hsa-miR-140-5p
- hsa-miR-17-5p
- hsa-miR-331-3p
- hsa-miR-149-5p
- hsa-miR-433-3p
- hsa-miR-128-3p
- hsa-miR-9-5p
- hsa-miR-92a-3p
- hsa-miR-1-3p
- hsa-miR-29b-3p
- hsa-miR-217-5p
- hsa-miR-124-3p
- hsa-miR-181c-5p
- hsa-miR-181b-5p
- hsa-miR-26b-5p
- hsa-miR-615-3p
- hsa-miR-449a
- hsa-miR-145-5p
- hsa-miR-192-5p
- hsa-miR-138-5p
- hsa-miR-30a-5p
- hsa-miR-24-3p
- hsa-miR-335-5p
